# Joubert syndrome 7

Organism: Xenopus tropicalis
Source: Alliance of Genome Resources disease annotations
Evidence codes: IEA electronic annotation

A Joubert syndrome that has material basis in mutation in the RPGRIP1L gene on chromosome 16q12.2.

Associated genes (1):
- rpgrip1l (RPGRIP1-like): implicated via orthology, IEA based on RPGRIP1L (Hsa), Rpgrip1l (Mmu)

Identifier: DOID:0111002
Synonyms: JBTS7
Parent terms: is a Joubert syndrome; is a intellectual disability; is a ocular motility disease; is a cystic kidney disease; is a Ataxia
